Organism: Rattus norvegicus
Source: Gene Ontology annotations
Aspect: molecular function
Evidence codes: IEA electronic annotation; ISO sequence orthology

Genes annotated directly (2):
- H6pd: enables, IEA
- Dhdh (dihydrodiol dehydrogenase): enables, ISO

GO term: glucose 1-dehydrogenase [NAD(P)+] activity
Catalysis of the reaction: beta-D-glucose + NAD(P)+ = D-glucono-1,5-lactone + NAD(P)H.
Identifier: GO:0047936
Parent terms: is a glucose dehydrogenase activity; is a oxidoreductase activity, acting on the CH-OH group of donors, NAD or NADP as acceptor
Child terms with annotated genes: glucose 1-dehydrogenase (NAD+) activity (1); glucose 1-dehydrogenase (NADP+) activity (2)
